Organism: Xenopus tropicalis
Source: Alliance of Genome Resources disease annotations
Evidence codes: IEA electronic annotation

Associated genes (1):
- tns2 (tensin 2): implicated via orthology, IEA based on Tns2 (Mmu)

Disease: Pierson syndrome
A syndrome characterized by nephrotic syndrome with diffuse mesangial sclerosis, proteinuria, microcoria, absence of the pupillary dilator muscle in the iris, ciliary muscle atrophy, and abnormal eye development with lens-shape, retinal and corneal anomalies that has material basis in homozygous or compound heterozygous mutation in the LAMB2 gene on chromosome 3p21.
Identifier: DOID:0060852
Synonyms: congenital nephrotic syndrome with ocular abnormalities and congenital myasthenic syndrome; microcoria and congenital nephrotic syndrome; microcoria-congenital nephrosis syndrome; microcoria-congenital nephrotic syndrome
Parent terms: is a autosomal recessive disease; is a nephrotic syndrome; is a pupil disease; is a Multiple Abnormalities; is a Eye Abnormalities
